PD232239
Homo sapiens, Probes & Drugs

Targets (7):
- CASP1 (caspase 1): biochemical pActivity 5.5
- CASP7 (caspase 7): biochemical pActivity 5.3
- HPGD (15-hydroxyprostaglandin dehydrogenase): biochemical pActivity 4.55
- HSD17B10 (hydroxysteroid 17-beta dehydrogenase 10): biochemical pActivity 4.5
- IMPA1 (inositol monophosphatase 1): biochemical pActivity 4.55
- KDM4E (lysine demethylase 4E): biochemical pActivity 4.45
- NPSR1 (neuropeptide S receptor 1): biochemical pActivity 4.6
